Organism: Arabidopsis thaliana
Source: Gene Ontology annotations
Aspect: cellular component
Evidence codes: EXP inferred from experiment; HDA high-throughput direct assay; IBA biological aspect of ancestor; IEA electronic annotation; ISS sequence or structural similarity; TAS traceable author statement

Genes annotated directly (11):
- AT1G09794 (Cox19 family protein (CHCH motif)): is active in, IBA
- AT4G32060 (calcium-binding EF hand family protein): located in, EXP PMID:26530087; IEA
- AT5G20080 (FAD/NAD(P)-binding oxidoreductase): located in, TAS PMID:11743114
- G1 (transmembrane protein G1P-related 1): located in, EXP PMID:11069919; IEA
- MIA40 (Cox19-like CHCH family protein): is active in, IBA | located in, EXP PMID:20829360; IEA
- MPPalpha (mitochondrial processing peptidase alpha subunit): located in, HDA PMID:14730085
- MPPBETA (Insulinase (Peptidase family M16) protein): located in, HDA PMID:14730085
- TIM10 (Tim10/DDP family zinc finger protein): located in, HDA PMID:14730085; IEA
- TIM13 (translocase of the inner mitochondrial membrane 13): located in, HDA PMID:14730085; IEA
- TIM8 (translocase inner membrane subunit 8): located in, HDA PMID:14730085; IEA
- TIM9 (Tim10/DDP family zinc finger protein): located in, HDA PMID:14730085; IEA

Genes annotated directly: located in, IEA (11):
AT3G06310, AT2G31725, AT4G23895, NDPK3, AT4G23900, AT2G02050, AT2G47690, AT5G18400, AT5G18800, AT3G62790, AT1G10865

Genes annotated directly: is active in, IBA | located in, IEA (5):
AT1G53030 AT5G13070 COX17 CYTC-1 CYTC-2

Genes annotated directly: located in, ISS (4):
NDB1, NDB2, NDB3, NDB4

GO term: mitochondrial intermembrane space
The region between the inner and outer lipid bilayers of the mitochondrial envelope.
Identifier: GO:0005758
Synonyms: mitochondrial envelope lumen
Parent terms: is a organelle envelope lumen; part of mitochondrial envelope
Child terms with annotated genes: mitochondrial intermembrane space chaperone complex (2)
